# MESP2

Organism: Homo sapiens
Source: Enrichr library Enrichr Submissions TF-Gene Coocurrence
Set type: genes that most often occur with a transcription factor in gene lists submitted by users
Resource: http://amp.pharm.mssm.edu/Enrichr

Genes (299):
LTBP2 EGLN3 EFNA2 CSTB DDIT4 CPA4 MAFB LAMA3 HHAT ETV4 FOXC1 COL9A3 SNAI1 FOSB SLURP1 TTC9 OSER1 BIRC5 S100G SFN SOCS3 DBP FOS MSX1 ANK1
COL9A2 GTPBP4 SLC7A11 ISL1 ASS1 RASD1 PKP3 ID2 ARL4C PGF CRABP1 BCL6 FOXC2 HOOK1 CITED4 DLX3 NR1D1 CHEK2 SACK1H KHSRP FGFR2 MRC2 CXCL10 C1QTNF1 MSX2
SEMA3C SMAD3 MYB WFDC2 SLPI CACNA1A MAFA SMAD7 TRPM2 ADH7 LOXL2 PITX1 FOXL1 RAP1GAP NPPC NAPSA SULT2B1 ADAM8 SEMA4A TBX1 ARL4D CHAC1 EGR2 IGFBP3 NGFR
CHD6 SP5 PAEP DUSP6 TGFBI FOXA1 RASD2 CPNE1 TESC AXIN2 PADI3 FGFR1 EPHA2 TXNIP FCGBP FMO4 FAS BMPER CDCP1 KLF4 OVOL1 GRHL3 ESR1 DHX8 SLC45A3
BCL11B TINAGL1 GJB2 ITM2C MLF2 KRT19 PKP1 ALDH3A1 EGR3 RNF43 FSCN1 CLDN3 SOAT2 POLR2D THBS1 ITGB4 GALNT6 AHNAK SERPINE2 PPP1R1B CDKN2B ZNF750 SFRP2 PERP KRT8
ETV5 SGK3 CPNE7 SUSD4 CELSR1 ANGPTL4 DDIT4L IRX3 DNPEP SCIN RPRM TNFRSF19 NFE2L3 B4GALNT1 FOSL1 ELF3 FGFR3 SACK1F BNC1 PCDHGA5 MMP2 DKK1 LPAR1 SMAD6 COL16A1
BTG2 FADS1 KIT FZD9 ARHGEF16 PCDHB16 LFNG TGIF1 POU2F3 IRF6 ETNK2 FGF18 PLS1 VSIG2 LMX1B WNT3 NOTUM ANPEP S100A14 ADM SHANK2 OTX1 ZBTB16 FST TFCP2L1
ASCL2 WT1 SIX1 ALDH1A2 OVOL2 SFRP1 SMIM29 IER3 SOX9 WNT5B SLC16A3 GADD45B COL18A1 CLDN4 ATOH8 BHLHE40 PLEKHG6 PHLDA2 EFNA3 LEF1 E2F2 ID1 PRNP CRYBG2 ALDH1A3
MELTF MRTFA DLC1 EFNA1 HSPB1 HECA JUNB DUSP1 DSP ID3 HMOX1 HES6 LGALS12 SGK1 GBX2 KRT7 NUPR1 GATA4 IRF7 GADD45G MESP1 GDF15 LPAR3 TMEM45B ICAM5
ATP2A3 CXCL14 BLNK SLC6A15 SLC7A5 PXDN WNT4 VDR ALPL EGR1 SLC6A2 HOPX NR4A1 CDKN1A LAMC2 EDN1 GATA6 LAMB3 BFSP1 PTP4A3 KAZALD1 EDN2 BMP4 HIC1 EHF
ESPN HES1 MMP25 TBX3 PPARG PMEPA1 FOXQ1 ZFP36L1 STC2 HOOK2 DDR2 AMN JUN AURKB IGFBP4 ABCA1 RET EPAS1 CCND1 NUAK1 EPHX1 NCOA3 CDH1 GATA3 PRG2
COL2A1 SPHK1 HLF KRT18 COL3A1 CREB3L1 SERPINE1 PDGFRA CADPS2 FANCA ADGRG1 STRA6 CRABP2 WNT7B ATF3 SULF2 HYAL1 SERPINB8 EGFR ADRA2C LRIG1 HES2 SYTL1 PRDM1
